microRNA set: glycine:sodium symporter activity (GO:0015375)
Species: Mus musculus
Database: miEAA, GO Annotations indirect mature

microRNAs (3):
mmu-miR-1949 mmu-miR-34b-5p mmu-miR-7b-5p
